Organism: Mus musculus
Source: miEAA, miRTarBase mature

microRNAs (2):
- mmu-miR-495-3p
- mmu-miR-1192

microRNA set: Hoxd12
